# GOBP_NEGATIVE_REGULATION_OF_T_HELPER_17_CELL_LINEAGE_COMMITMENT

Organism: Mus musculus
Source: MSigDB 2026.2.Mm, GO biological process

negative regulation of T-helper 17 cell lineage commitment

Members (7):
- Lgals1 (lectin, galactose binding, soluble 1)
- Tbx21 (T-box 21)
- Tnfsf18 (tumor necrosis factor (ligand) superfamily, member 18)
- Jak3 (Janus kinase 3)
- Loxl3 (lysyl oxidase-like 3)
- Cd69 (CD69 antigen)
- Stat5a (signal transducer and activator of transcription 5A)

Exact source: GO:2000329
